negative regulation of TORC1 signaling (GO:1904262)
Drosophila melanogaster, FlyEnrichr library GO Biological Process 2018

Set type: genes annotated to a Gene Ontology biological process

Genes (11):
Rbf, Pten, Sesn, Nprl3, gig, Tsc1, Akt, AMPKalpha, Nprl2, wrd, Iml1
